Organism: Homo sapiens
Source: Harmonizome dataset GO Biological Process Annotations 2015
Set type: biological process

Genes (8):
RGS2, GUCY1A1, IRAG1, PRKG1, ADORA2B, SOD1, SLC8A1, ADORA1

Set: relaxation of smooth muscle
A process in which the extent of smooth muscle contraction is reduced. Smooth muscle differs from striated muscle in the much higher actin/myosin ratio, the absence of conspicuous sarcomeres and the ability to contract to a much smaller fraction of its resting length. (Gene Ontology, GO_0044557)
Link: http://amigo.geneontology.org/amigo/term/GO:0044557
